adenine phosphoribosyltransferase deficiency
Saccharomyces cerevisiae S288C, Alliance of Genome Resources disease annotations

A purine-pyrimidine metaobolic disorder characterized by the formation 2,8-dihydroxyadenine stones and renal failure secondary to intratubular crystalline precipitation and has material basis in homozygous or compound heterozygous mutation in the gene encoding adenine phosphoribosyltransferase (APRT) on chromosome 16q24.

Identifier: DOID:0060350
Synonyms: 2,8-Dihydroxyadenine Urolithiasis; 2,8-Dihydroxyadeninuria; APRTD; APRT Deficiency; APRT-RELATED CONDITION; APRT-RELATED DISORDERS
Parent terms: is a autosomal recessive disease; is a urolithiasis; is a purine-pyrimidine metabolic disorder
Evidence codes: IEA electronic annotation

Associated genes (2):
- APT1 (adenine phosphoribosyltransferase APT1): implicated via orthology, IEA based on APRT (Hsa), Aprt (Mmu)
- APT2 (adenine phosphoribosyltransferase APT2): implicated via orthology, IEA based on APRT (Hsa), Aprt (Mmu)
